ethanolamine transport
Bos taurus, Gene Ontology annotations

The directed movement of ethanolamine into, out of or within a cell, or between cells, by means of some agent such as a transporter or pore. Ethanolamine (2-aminoethanol, monoethanolamine) is an amino alcohol that occurs widely in living organisms as a constituent of certain types of phospholipids, such as phosphatidylethanolamine.

Identifier: GO:0034229
Synonyms: 2-aminoethanol transport; monoethanolamine transport
Parent terms: is a amine transport; is a organic hydroxy compound transport
Aspect: biological process
Evidence codes: IEA electronic annotation; ISS sequence or structural similarity

Genes annotated directly (4):
- SLC44A2 (solute carrier family 44 member 2): involved in, ISS
- FLVCR1 (FLVCR choline and heme transporter 1): involved in, IEA
- SLC44A1 (solute carrier family 44 member 1): involved in, IEA
- LOC509034 (heme transporter FLVCR2): involved in, IEA
